microRNA set: osteoporosis
Species: Mus musculus
Database: miEAA, MNDR mature

microRNAs (9):
- mmu-let-7i-5p
- mmu-miR-150-5p
- mmu-miR-17-5p
- mmu-miR-21a-5p
- mmu-miR-22-3p
- mmu-miR-23a-5p
- mmu-miR-27a-3p
- mmu-miR-340-5p
- mmu-miR-34a-5p
